Organism: Homo sapiens
Source: Enrichr library lncHUB lncRNA Co-Expression
Set type: genes whose expression correlates most with the named gene across public RNA-seq samples
Resource: https://amp.pharm.mssm.edu/lnchub/

Genes (100):
ABHD12B ARGFX ARID3B C13orf42 CCKBR CDC25A CDX4 CER1 CFAP95 CRIPTO DCAF4 DND1 DNMT3B DNMT3L DPPA2 DPPA3 DPPA4 FAM240A FKBP4 FOXH1 FRAT2 FZD5 GBX2 GDF3 GPR19
GRM4 HES3 HESX1 HOXB1 IGF2BP1 JARID2 KCNK12 KDM4E KHDC1L KLF17 KLF18 KLRG2 L1TD1 LIN28A LIN28B MAD2L2 MIXL1 MRS2 MSH6 NANOG NANOGP8 NLRP2 NLRP7 NODAL NOP2
NRN1L NUDT15 OOEP ORC1 PHB2 PHC1 PLSCR2 POU5F1 POU5F1B PRDM14 PRR23B SALL4 SEPHS1 SERPINB9 SLC2A14 SLC2A3 SLC7A3 SP8 SPSB2 TEAD4 TERF1 TET1 TLE7 TMSB15B TNFRSF8
TPI1 TPRX1 TRIM60 TRIM64 TRIM64B TRIM71 TRIM75 TRIML2 USP28 USP44 UTF1 VRTN ZFP42 ZFP57 ZIC3 ZNF398 ZNF492 ZNF534 ZNF600 ZNF716 ZNF723 ZNF878 ZSCAN10 ZSCAN2 ZYG11A

Set: LINC-ROR
